microRNA set: regulation of rRNA processing
Species: Homo sapiens
Database: miEAA, miRPathDB GO Biological process mature

microRNAs (1):
hsa-miR-101-3p
